Organism: Homo sapiens
Source: Harmonizome dataset TargetScan Predicted Nonconserved microRNA Targets
Set type: microRNA
Association: target gene-microRNA associations predicted using nonconserved miRNA seed sequences
Measurement: association by computational motif search

Genes (126):
PLD6, GSG1, MALT1, AVPR1A, DCLK1, RAB13, ZNF787, TRIM37, HNF4G, TRAPPC8, WNT7B, ADAM22, SLC30A9, ZNF213, EXOC8, TMEM212, TFAP4, ANKRD9, ATP6V1G3, ZC3H4, CCDC62, CRACD, C15orf62, FBXW10B, CDO1,
TPK1, WDR33, KIR3DL3, MSRB2, LDLRAD2, UHRF1, KIR3DL2, GDE1, PDLIM4, FAM228B, KIR2DL4, TOMM20, ATP8B4, FBLN1, USP12, KIR2DL3, IRAG1, SBDS, HMOX1, CCNE2, PRDX6, MTUS2, SMAP1, PLBD1, WDR19,
SRXN1, UBXN7, CTC1, SLC37A2, SEC62, FGFR1, EPHA3, GRIA4, FEZ2, BAALC, C12orf75, TOB1, ZNF75A, RAB38, PLCB4, GJD4, BMPR1B, PIGK, ZNF804A, PFN4, UBA2, ZNF648, GABARAP, EPN3, STX12,
TP53RK, GPR39, CHRM2, ACBD3, YIPF3, ANXA10, FEZF1, ZNF517, ATP6V1E1, SRP9, TBC1D3H, CXADR, SPOCK2, FCRL5, TBC1D3, ARFIP1, KIF13A, SENP7, REM2, ZNF41, PHF1, CPOX, HADHA, BORA, CFAP161,
SCARF1, SLC22A23, KRTCAP3, SAMD5, MCC, COX15, SLC12A7, CARD9, ARX, DNASE2, UBN1, TNFRSF13C, LPP, INPP5B, AWAT2, KL, GAPT, PRAMEF16, TRIM72, FBN2, PANK3, HDDC2, PLEKHF2, HPCAL4, EZH1,
PRAMEF17

Gene set: hsa-miR-371-3p
Link: http://www.targetscan.org/cgi-bin/targetscan/vert_70/targetscan.cgi?mirg=hsa-miR-371-3p
